Disease: Familial Multiple Coagulation Factor Deficiency I
Species: Rattus norvegicus
Database: Rat Genome Database disease ontology annotations
Identifier: DOID:9000717
Synonyms: F5F8D; F5F8D1; Factor V And Factor VIII, Combined Deficiency Of; FACTOR V AND FACTOR VIII, COMBINED DEFICIENCY OF, 1; FACTOR V AND FACTOR VIII, COMBINED DEFICIENCY OF, TYPE 1; Factor V And Factor VIII, Combined Deficiency Of, With Normal Protein C And Protein C Inhibitor
Parent terms: is a factor VIII deficiency; is a factor V deficiency
Evidence codes: ISO sequence orthology

Genes annotated directly (2):
- Lman1 (lectin, mannose-binding, 1): ISO from OMIM; ISO from ClinVar PMID:25741868
- Mcfd2 (multiple coagulation factor deficiency 2, ER cargo receptor complex subunit): ISO from ClinVar PMID:25741868
